# Intestinal Edema MP:0003288

Organism: Mus musculus
Source: Enrichr library MGI Mammalian Phenotype Level 4 2024
Set type: genes associated with a phenotype
Resource: http://www.informatics.jax.org/

Genes (11):
Tie1 Raph1 Calcrl Pdpn Ace2 Clec1b Plvap Nlrp6 Bcr Epcam Ptgs2
